Organism: Nakaseomyces glabratus CBS 138
Source: Gene Ontology annotations
Aspect: molecular function
Evidence codes: IDA direct assay; IEA electronic annotation

Genes annotated directly (1):
- CWP1.2 (CWP1.2): enables, IDA PMID:25617734

Genes annotated directly: enables, IEA (8):
CAGL0B03619g, CAGL0E02651g, CAGL0F05951g, CAGL0I00682g, CAGL0J00583g, CAGL0L02651g, CAGL0L10802g, CAGL0L13266g

Further genes annotated to more specific terms (5):
KEX2, CAGL0F06721g, CAGL0J04422g, CAGL0G01232g, CAGL0H00803g

GO term: serine-type peptidase activity
Catalysis of the hydrolysis of peptide bonds in a polypeptide chain by a catalytic mechanism that involves a catalytic triad consisting of a serine nucleophile that is activated by a proton relay involving an acidic residue (e.g. aspartate or glutamate) and a basic residue (usually histidine).
Identifier: GO:0008236
Parent terms: is a peptidase activity; is a serine hydrolase activity
Child terms with annotated genes: serine-type endopeptidase activity (10); serine-type exopeptidase activity (1)
